spermine biosynthetic process (GO:0006597)
Homo sapiens, miEAA, GO Annotations indirect mature

microRNAs (169):
hsa-miR-6089, hsa-let-7e-5p, hsa-miR-499b-5p, hsa-miR-30b-3p, hsa-miR-92b-3p, hsa-miR-543, hsa-miR-3143, hsa-let-7g-5p, hsa-miR-3128, hsa-miR-3929, hsa-miR-1910-3p, hsa-miR-5680, hsa-miR-4738-3p, hsa-miR-526a-5p, hsa-miR-6736-5p, hsa-miR-5008-5p, hsa-miR-4441, hsa-miR-4649-3p, hsa-miR-4537, hsa-miR-7703, hsa-miR-6512-3p, hsa-miR-3927-3p, hsa-miR-186-3p, hsa-miR-519b-5p, hsa-miR-519c-5p,
hsa-miR-25-3p, hsa-miR-4720-5p, hsa-miR-5588-5p, hsa-miR-302f, hsa-miR-6831-5p, hsa-miR-6849-3p, hsa-miR-373-5p, hsa-miR-6818-3p, hsa-miR-17-5p, hsa-miR-633, hsa-miR-4728-5p, hsa-miR-4458, hsa-miR-3190-5p, hsa-miR-766-3p, hsa-miR-9500, hsa-miR-6779-5p, hsa-miR-219b-3p, hsa-miR-523-5p, hsa-miR-6731-5p, hsa-miR-518f-5p, hsa-miR-4733-3p, hsa-miR-6895-3p, hsa-miR-3689b-3p, hsa-miR-149-3p, hsa-miR-6851-5p,
hsa-miR-520c-5p, hsa-miR-6883-5p, hsa-miR-582-5p, hsa-miR-6742-3p, hsa-miR-377-5p, hsa-miR-6807-5p, hsa-miR-5186, hsa-miR-2467-3p, hsa-miR-4495, hsa-let-7f-5p, hsa-miR-1827, hsa-miR-92a-3p, hsa-miR-7160-5p, hsa-miR-4764-5p, hsa-miR-122-3p, hsa-miR-4796-3p, hsa-miR-4777-5p, hsa-miR-7113-5p, hsa-miR-3689c, hsa-miR-190a-3p, hsa-miR-626, hsa-miR-574-5p, hsa-let-7a-5p, hsa-miR-26b-5p, hsa-miR-551b-5p,
hsa-let-7c-5p, hsa-miR-1273h-5p, hsa-miR-8067, hsa-miR-5585-5p, hsa-miR-3613-3p, hsa-miR-508-5p, hsa-miR-655-5p, hsa-miR-518d-5p, hsa-miR-4773, hsa-miR-132-3p, hsa-miR-6868-5p, hsa-miR-7106-5p, hsa-miR-576-3p, hsa-miR-6867-5p, hsa-miR-371a-5p, hsa-miR-1262, hsa-miR-4799-3p, hsa-miR-4494, hsa-miR-4325, hsa-miR-4282, hsa-miR-4701-3p, hsa-miR-1243, hsa-miR-3689d, hsa-miR-3689a-3p, hsa-miR-4451,
hsa-miR-4756-3p, hsa-miR-6780a-5p, hsa-miR-490-3p, hsa-miR-6511a-5p, hsa-miR-4270, hsa-miR-1277-5p, hsa-miR-542-3p, hsa-miR-885-3p, hsa-miR-6873-5p, hsa-let-7i-5p, hsa-miR-4684-5p, hsa-miR-5011-5p, hsa-miR-4257, hsa-miR-582-3p, hsa-miR-101-3p, hsa-miR-371b-5p, hsa-miR-150-5p, hsa-miR-6508-5p, hsa-miR-16-1-3p, hsa-let-7d-5p, hsa-miR-324-3p, hsa-miR-6760-5p, hsa-miR-6776-5p, hsa-miR-6753-5p, hsa-miR-661,
hsa-miR-518e-5p, hsa-miR-6876-3p, hsa-miR-367-3p, hsa-miR-508-3p, hsa-miR-8085, hsa-miR-520g-5p, hsa-miR-762, hsa-miR-4468, hsa-miR-455-3p, hsa-miR-7851-3p, hsa-miR-98-5p, hsa-miR-32-5p, hsa-miR-223-5p, hsa-miR-522-5p, hsa-miR-593-3p, hsa-miR-548ao-5p, hsa-miR-4478, hsa-miR-149-5p, hsa-miR-6799-5p, hsa-miR-6720-5p, hsa-miR-4500, hsa-miR-616-5p, hsa-miR-519a-5p, hsa-miR-650, hsa-miR-212-3p,
hsa-miR-6785-5p, hsa-miR-8055, hsa-miR-548ax, hsa-miR-3612, hsa-miR-665, hsa-miR-7-1-3p, hsa-miR-186-5p, hsa-miR-6499-3p, hsa-miR-7847-3p, hsa-miR-6516-5p, hsa-let-7b-5p, hsa-miR-6754-5p, hsa-miR-29b-2-5p, hsa-miR-3192-5p, hsa-miR-372-5p, hsa-miR-363-3p, hsa-miR-6840-3p, hsa-miR-1910-5p, hsa-miR-6086
